# ether lipid biosynthetic process

Organism: Sus scrofa
Source: Gene Ontology annotations
Aspect: biological process
Evidence codes: IBA biological aspect of ancestor; IEA electronic annotation

The chemical reactions and pathways resulting in the formation of ether lipids, lipids that contain (normally) one lipid alcohol in ether linkage to one of the carbon atoms (normally C-1) of glycerol.

Genes annotated directly (2):
- GNPAT (glyceronephosphate O-acyltransferase): involved in, IEA; IBA
- PEDS1 (plasmanylethanolamine desaturase 1): involved in, IBA; IEA

Genes annotated directly: involved in, IEA (4):
- FAR1 (fatty acyl-CoA reductase 1)
- SELENOI (selenoprotein I)
- PEX7 (peroxisomal biogenesis factor 7)
- AGPS (alkylglycerone phosphate synthase)

Further genes annotated to more specific terms (2):
CHPT1 LPCAT2

Identifier: GO:0008611
Synonyms: ether lipid anabolism; ether lipid biosynthesis; ether lipid formation; ether lipid synthesis
Parent terms: is a lipid biosynthetic process; is a ether lipid metabolic process; is a glycerol ether biosynthetic process
Child terms with annotated genes: platelet activating factor biosynthetic process (2)
